# motor neuron axon guidance

Organism: Caenorhabditis elegans
Source: Gene Ontology annotations
Aspect: biological process
Evidence codes: IBA biological aspect of ancestor; IEA electronic annotation; IGI genetic interaction; IMP mutant phenotype

The process in which the migration of an axon growth cone of a motor neuron is directed to a specific target site in response to a combination of attractive and repulsive cues.

Genes annotated directly (20):
- pak-1 (Serine/threonine-protein kinase pak-1): involved in, IGI with max-2 (occurs in DD neuron; happens during embryo development ending in birth or egg hatching; occurs in VD neuron; happens during nematode larval development) PMID:17050621; IGI with unc-73 PMID:17050621
- unc-53 (Adapter protein unc-53;Calponin-homology (CH) domain-containing protein): involved in, IGI with rig-6 PMID:23123963
- spon-1 (Spondin-1): involved in, IMP PMID:18614580
- mig-2 (Ras-related C3 botulinum toxin substrate 1;Signal recognition particle protein): involved in, IGI with ced-10 PMID:16204220; IGI with max-2 PMID:17050621; IGI with ced-10 PMID:17050621; IGI with rack-1 PMID:21124943
- rac-2 (Ras-related protein rac-2): involved in, IGI with ced-10 PMID:16204220; IBA; IEA
- unc-40 (Netrin receptor unc-40): involved in, IGI with max-2 PMID:17050621; IMP PMID:17050621; IMP PMID:9473333
- ten-1 (EGF-like domain-containing protein;Teneurin-1;Tox-GHH domain-containing protein): involved in, IMP PMID:20497576
- clec-38 (C-type lectin domain-containing protein 38): involved in, IGI with unc-6, unc-5 PMID:18434533
- unc-5 (Netrin receptor unc-5): involved in, IMP PMID:12435363; IMP PMID:16495308; IGI with max-2 PMID:17050621; IMP PMID:17050621; 4 more
- unc-129 (BMP-like protein unc-129): involved in, IMP PMID:9473333; IMP PMID:9685266
- rack-1 (Small ribosomal subunit protein RACK1): involved in, IGI with mig-2 PMID:21124943; IGI with unc-34 PMID:21124943; IMP PMID:21124943
- unc-33 (Amidohydrolase-related domain-containing protein;Protein unc-33): involved in, IMP PMID:16236031
- wve-1 (WH2 domain-containing protein;Wiskott-Aldrich syndrome protein family member): involved in, IGI with ced-10 PMID:18689885; IGI with gex-2, wsp-1 PMID:18689885; IGI with gex-3, wsp-1 PMID:18689885; IGI with mig-2 PMID:18689885; 1 more
- ddr-2 (Discoidin domain-containing receptor tyrosine kinase B): involved in, IGI with ddr-1 (occurs in DD neuron; occurs in VD neuron; occurs in HSNL) PMID:23147028; IMP (occurs in DD neuron; occurs in VD neuron; occurs in HSNL) PMID:23147028; IEA
- unc-6 (Netrin unc-6): involved in, IGI with max-2 PMID:17050621; IMP PMID:17050621; IGI with clec-38, unc-5 PMID:18434533; IMP PMID:18434533; 3 more
- max-2 (Serine/threonine-protein kinase max-2;non-specific serine/threonine protein kinase): involved in, IGI with mig-2, ced-10 PMID:17050621; IGI with max-1 PMID:17050621; IGI with unc-40, unc-6, unc-5 PMID:17050621; IGI with unc-73 PMID:17050621; 2 more
- ptp-3 (Tyrosine-protein phosphatase Lar-like;protein-tyrosine-phosphatase): involved in, IMP PMID:16107639
- ced-10 (Ras-related protein ced-10): involved in, IGI with mig-2 PMID:16204220; IGI with rac-2 PMID:16204220; IGI with mig-2 PMID:17050621; IGI with max-2 PMID:17050621; 2 more
- rig-6 (Contactin rig-6): involved in, IGI with unc-53 PMID:23123963; IMP PMID:23123963
- ddr-1 (Discoidin domain-containing receptor A): involved in, IGI with ddr-2 (occurs in DD neuron; occurs in VD neuron; occurs in HSNL) PMID:23147028; IEA

Genes annotated directly: involved in, IBA (8):
T28F4.3, C33F10.8, Y71G12B.31, Y39A3A.4, F20H11.4, Y48G9A.9, plx-2, Y71H2AM.12

Identifier: GO:0008045
Synonyms: motoneuron axon guidance; motor axon guidance; motor axon pathfinding
Parent terms: is a axon guidance
